Gene list: t99-vena-cava_female_4w
Species: Rattus norvegicus (genes given as human orthologs)
Database: Harmonizome dataset MoTrPAC Rat Endurance Exercise Training
Description: rat tissue sample identified by [tissue]_[sex]_[age in weeks] (Molecular Transducers of Physical Activity Consortium)
Set type: tissue sample
Association: gene-tissue sample association by differential expression of gene across tissue samples
Measurement: gene expression by RNA-seq

High expression (2):
CTCFL SPSB1

Low expression (8):
- GSTA3 (glutathione S-transferase alpha 3)
- SFTPA1 (surfactant protein A1)
- SLC5A1 (solute carrier family 5 member 1)
- SFTPD (surfactant protein D)
- NKX2-1 (NK2 homeobox 1)
- FOXA1 (forkhead box A1)
- AP1M2 (adaptor related protein complex 1 subunit mu 2)
- LUZP2 (leucine zipper protein 2)
